GO term: cerebellar Purkinje cell-granule cell precursor cell signaling
Species: Gallus gallus
Database: Gene Ontology annotations
Description: Any process that mediates the transfer of information from Purkinje cells to granule cell precursors.
Identifier: GO:0021937
Parent terms: is a cell-cell signaling
Aspect: biological process
Evidence codes: ISS sequence or structural similarity

Genes annotated directly (1):
- LHX1 (LIM homeobox 1): involved in, ISS
